Kinase: ROS1 (ROS proto-oncogene 1, receptor tyrosine kinase)
Species: Homo sapiens
Database: KEA3, Cheng.PPI library
Content: binding partners compiled by Cheng and colleagues

Interacting proteins (8):
- PTPN6 (protein tyrosine phosphatase non-receptor type 6)
- ADGRL1 (adhesion G protein-coupled receptor L1)
- ABL1 (ABL proto-oncogene 1, non-receptor tyrosine kinase)
- VAV3 (vav guanine nucleotide exchange factor 3)
- SCN9A (sodium voltage-gated channel alpha subunit 9)
- IKBKG (inhibitor of nuclear factor kappa B kinase regulatory subunit gamma)
- PTPN11 (protein tyrosine phosphatase non-receptor type 11)
- PTPN1 (protein tyrosine phosphatase non-receptor type 1)
